Organism: Homo sapiens
Source: Enrichr library Elsevier Pathway Collection
Set type: genes taking part in a curated pathway
Resource: http://www.transgene.ru/disease-pathways/

Genes (14):
KIFAP3, PKD2, IFT88, CEP290, CTNNB1, NPHP4, PKHD1, KIF3A, DCDC2, KIF3B, NPHP3, NPHP1, PKD1, INVS

Gene list: Cilia Disorganization
